Organism: Macaca mulatta
Source: Gene Ontology annotations
Aspect: molecular function
Evidence codes: IBA biological aspect of ancestor

Genes annotated directly (2):
- SLC35D2 (solute carrier family 35 member D2): enables, IBA
- SLC35D1 (solute carrier family 35 member D1): enables, IBA

GO term: UDP-glucuronate transmembrane transporter activity
Enables the transfer of a UDP-glucuronic acid from one side of a membrane to the other. UDP-glucuronic acid is a substance composed of glucuronic acid in glycosidic linkage with uridine diphosphate.
Identifier: GO:0005461
Synonyms: UDP-glucuronic acid transmembrane transporter activity
Parent terms: is a pyrimidine nucleotide-sugar transmembrane transporter activity; is a carboxylic acid transmembrane transporter activity
